Gene set: ndor1
Organism: Homo sapiens
Source: Harmonizome dataset GeneRIF Biological Term Annotations
Set type: biological term
Association: gene-biological term associations from literature-supported statements describing functions of genes
Measurement: association by literature curation
NADPH dependent diflavin oxidoreductase 1. This gene encodes an NADPH-dependent diflavin reductase that contains both flavin mononucleotide (FMN) and flavin adenine dinucleotide (FAD) binding domains. The encoded protein catalyzes the transfer of electrons from NADPH through FAD and FMN cofactors to potential redox partners. Alternative splicing results in multiple transcript variants. [provided by RefSeq, Mar 2012] (NCBI Entrez Gene Database, 27158)

Genes (2):
- NDOR1 (NADPH dependent diflavin oxidoreductase 1)
- CIAPIN1 (cytokine induced apoptosis inhibitor 1)
